Organism: Homo sapiens
Source: Harmonizome dataset COMPARTMENTS Text-mining Protein Localization Evidence Scores
Set type: cellular component
Association: protein-cellular component associations from automated text-mining of biomedical literature
Measurement: association by text-mining

Genes (27):
- NUMB (NUMB endocytic adaptor protein)
- PARD6A (par-6 family cell polarity regulator alpha)
- SHROOM3 (shroom family member 3)
- FZD8 (frizzled class receptor 8)
- VILL (villin like)
- CNTROB (centrobin, centriole duplication and spindle assembly protein)
- CEP135 (centrosomal protein 135)
- PPP3R1 (protein phosphatase 3 regulatory subunit B, alpha)
- EZR (ezrin)
- CDC42 (cell division cycle 42)
- VIL1 (villin 1)
- PTPN13 (protein tyrosine phosphatase non-receptor type 13)
- GPR176 (G protein-coupled receptor 176)
- STAU1 (staufen double-stranded RNA binding protein 1)
- WNT5A (Wnt family member 5A)
- ACTB (actin beta)
- ACTG1 (actin gamma 1)
- PCNT (pericentrin)
- CTNND1 (catenin delta 1)
- NUMA1 (nuclear mitotic apparatus protein 1)
- NR1I2 (nuclear receptor subfamily 1 group I member 2)
- FMN1 (formin 1)
- RDX (radixin)
- PTPN3 (protein tyrosine phosphatase non-receptor type 3)
- PTPRD (protein tyrosine phosphatase receptor type D)
- PTPN12 (protein tyrosine phosphatase non-receptor type 12)
- MSN (moesin)

Gene list: apical cortex
The region that lies just beneath the plasma membrane on the apical edge of a cell. (Gene Ontology, GO_0045179)
